Organism: Homo sapiens
Source: ChEA3 tissue library, circulatory
Content: genes co-expressed with the factor in samples of this tissue

Co-expressed genes (300):
FAIM, HSPH1, CCDC82, RHEB, PTS, HSP90AA1, POMP, UCHL5, SMC4, MASTL, RAD18, PTPRO, TXN, EAF2, TDO2, DIAPH3, TPMT, SMC2, RP11-686D22.10, TIPARP, DPYS, AK6, TIMM21, UPF3B, CD300LF,
CD80, SNRPA1, CTC-554D6.1, MFSD1, ECT2, USP12, CCL18, SPP1, UBE2K, HMGB1P3, HIGD1B, CCL3L1, IFI30, PIK3CB, MTCYBP4, HES5, OSM, EXOSC3, RP11-807C20.2, TRA2B, HLA-DRB7, ABHD3, SLC4A10, ATAD2, ARHGAP11A,
TXNP3, RP11-65B23.3, SNX10, TRAV6, SBDS, TRIM36, TMEM14A, TMIGD3, SRSF10, AC024060.1, RP11-758G22.1, PBDC1, NDUFAF6, CDH16, CTSS, RAP1B, KLF10, CMAS, RWDD4P2, RP3-369A17.6, HSPE1P1, RP11-110J1.2, RP11-368J21.3, YWHAH, SNRPGP14,
GEN1, DLX5, FOLR2, TM4SF19-DYNLT2B, KCTD9, RP11-294J22.5, UNCX, KRTAP3-2, RP11-471J7.1, GEM, ECRG4, NCF4, MREG, NDUFC2-KCTD14, PLA2G7, ARC, DBF4, CKAP2L, CSTB, SLC22A1, RP11-251G23.2, RP11-361A23.2, BRIP1, USP1, GNLY,
SHCBP1, C19orf84, EXOSC9, MMP7, MTCO2P2, CENPK, CD72, SGO2, MFSD2A, ZNHIT1P1, AC109638.1, CENPE, MMP12, DNTTIP2, COX20, B3GNT2, BAALC, BRCA2, RP4-765C7.2, DNAI2, MRPS36P1, PHLDA2, RP11-404F10.6, KDM1B, LY86,
GTF2F2, CLLU1-AS1, MS4A4A, ST18, PRSS35, VPS29, CALHM6, NAA50, NMB, HNRNPDL, HMGB1P21, DENR, PTRH2, ANLN, DNAJB1, ATP6V1C1, DDX59, S100A3, RP11-134E15.2, CSGALNACT2, RP11-817O13.1, CYCS, MOGAT1, CD83, UBE2B,
TSLP, MTDH, AIDA, SDS, TMEM70, PITPNB, HCAR3, CENPL, C1QA, ZNF367, KMO, MRPS10P1, FTLP2, HNRNPH3, CALM2, BRCA1, DEK, FCGR2B, GPATCH11, TM4SF19, VMO1, DNAJC19P9, FCER1G, ACTR6, HLA-DOA,
ELOC, C4orf33, SPRYD7, ANP32E, CHCHD2P4, SFRP2, CSF2, HSPA1A, APIP, CDC73, TRMT13, CHMP2B, SMIM10, CA2, EIF1AX, NRBF2P3, LRRCC1, RP3-468K18.5, APOC1, UBE2A, LYAR, NSUN6, LAMTOR3, RPL21P38, RNASE6,
EMBP1, NDUFB6, KIF14, MIS18A, NUDT15, IGSF6, CCL26, MAP3K8, PSMC6, SLAMF7, SEC63P1, FBXO5, CHRNA6, EIF4A3, DDX43, APOO, CKS2, IL2RA, RP11-3J10.7, CD300LB, SIGLEC5, ATP5PF, LEO1, CCDC152, CTD-2510F5.6,
HNRNPH3P1, TYROBP, NUF2, TIMCCP1, PTGES3, GTF2A2, RP3-477M7.6, RP11-416L21.2, FAM177A1P1, POLR1F, MUC12, HLA-DMA, C1D, NCF2, CCL3L3, PSMA3, TRDC, CRHBP, CACYBP, NXT2, IGFLR1, CEP55, HLA-DMB, ZBTB21, ERCC6L,
LCP2, RAD51, RAB22A, LRRC69, KIF23, PPFIA2, ANKRD49, CAGE1, AC079199.2, CEP15, HAUS6, MPC2, LACTB, C1orf162, HEY1, DCK, TRGJ1, TRGJ2, BZW1, KRT17, RPL7P50, CLSPN, HSPE1, PARPBP, HSPE1P3,
RP11-38C17.1, ARL8B, ZNF177, ELOCP21, CCNHP1, RP11-419L20.2, PLEKHA8P1, ACTR2, CD86, MICOS10, RP11-63E16.1, BOLA3, AC010095.6, PDSS1, YWHAZ, OVOL1, SLC31A2, MEPE, TRBV20-1, UBASH3A, LAMTOR5P1, RP11-341D18.6, MTND4P24, UCHL3, PPIAP25

Transcription factor: MYBL1 (MYB proto-oncogene like 1)
